Organism: Escherichia coli K-12
Source: Gene Ontology annotations
Aspect: biological process
Evidence codes: IBA biological aspect of ancestor; IDA direct assay; IEA electronic annotation; IMP mutant phenotype

Genes annotated directly (2):
- rluA: acts upstream of or within, IMP PMID:10383384 | involved in, IEA
- truD: acts upstream of or within, IDA PMID:12756329 | involved in, IEA; IBA

Genes annotated directly: involved in, IEA (10):
psuG, rluB, rluC, rluD, rluE, rluF, rsuA, truA, truB, truC

GO term: pseudouridine synthesis
The intramolecular conversion of uridine to pseudouridine within an RNA molecule.
Identifier: GO:0001522
Synonyms: pseudouridylation
Parent terms: is a RNA modification
Child terms with annotated genes: rRNA pseudouridine synthesis (8); tRNA pseudouridine synthesis (6); mRNA pseudouridine synthesis (2)
